Organism: Homo sapiens
Source: Enrichr library Rare Diseases AutoRIF Gene Lists
Set type: genes associated with a disease
Resource: https://amp.pharm.mssm.edu/geneshot/

Genes (24):
DICER1 DAAM1 EDDM3A DROSHA KRAS SPAG11A MYCN KIF1B PTER DACT1 PPM1A PDGFRA SPAG11B EDDM3B TP53 CCND1 NF2 RTN1 SUPT16H VHL MBP KIT CHD8 MYEOV

Set: Chromosome 14q partial deletions
